# PD092794

Organism: Homo sapiens
Source: Probes & Drugs

Targets (4):
- ADORA2B (adenosine A2b receptor): cellular pActivity 5.0
- ADORA3 (adenosine A3 receptor): cellular pActivity 5.0
- ADORA2A (adenosine A2a receptor): biochemical pActivity 4.6
- ADORA1 (adenosine A1 receptor): biochemical pActivity 5.38
